Organism: Homo sapiens
Source: Harmonizome
curated annotations of genes with biological processes

## negative regulation of metanephric comma-shaped body morphogenesis
Any process that stops, prevents, or reduces the frequency, rate or extent of metanephric comma-shaped body morphogenesis. (Gene Ontology, GO_2000007)
Genes: BMP4

## regulation of zinc ion transport
Any process that modulates the frequency, rate or extent of the directed movement of zinc ions (Zn2+) into, out of or within a cell, or between cells, by means of some agent such as a transporter or pore. (Gene Ontology, GO_0071579)
Genes: PIK3C2A, SLC30A1

## negative regulation of protein k48-linked deubiquitination
Any process that stops, prevents or reduces the frequency, rate or extent of protein K48-linked deubiquitination. (Gene Ontology, GO_1903094)
Genes: PARK7

## positive regulation of g0 to g1 transition
A cell cycle process that activates or increases the rate or extent of the transition from the G0 quiescent state to the G1 phase. (Gene Ontology, GO_0070318)
Genes: CCN2, MED1, RHNO1, SOX15

## trna transcription from rna polymerase iii promoter
The synthesis of transfer RNA (tRNA) from a DNA template by RNA Polymerase III (Pol III), originating at a Pol III promoter. (Gene Ontology, GO_0042797)
Genes: GTF3C1, GTF3C2, GTF3C3, GTF3C4, GTF3C5, GTF3C6

## vasculogenesis involved in coronary vascular morphogenesis
The differentiation of endothelial cells from progenitor cells that contributes to blood vessel development in the heart, and the de novo formation of blood vessels and tubes. (Gene Ontology, GO_0060979)
Genes: NOTCH1

## regulation of cyclin-dependent protein serine/threonine kinase activity involved in g2/m transition of mitotic cell cycle
Any process that modulates the frequency, rate or extent of cyclin-dependent protein serine/threonine kinase activity contributing to the G2/M transition of the cell cycle. (Gene Ontology, GO_0031660)
Genes: HSPA2

## negative regulation of stomach neuroendocrine cell differentiation
Any process that decreases the rate, frequency or extent of the differentiation of a neuroendocrine cell in the stomach. (Gene Ontology, GO_0061106)
Genes: HES1

## nuclear retention of pre-mrna at the site of transcription
The process involved in retention of aberrant or improperly formed mRNAs, e.g. those that are incorrectly or incompletely spliced or that have incorrectly formed 3'-ends, within the nucleus at the site of transcription. (Gene Ontology, GO_0071033)
Genes: EXOSC10, EXOSC2, EXOSC3

## microglial cell activation involved in immune response
The change in morphology and behavior of a microglial cell resulting from exposure to a cytokine, chemokine, cellular ligand, or soluble factor, leading to the initiation or perpetuation of an immune response. (Gene Ontology, GO_0002282)
Genes: CX3CR1, TLR3

## positive regulation of stat protein import into nucleus
Any process that activates or increases the frequency, rate or extent of STAT protein import into nucleus. (Gene Ontology, GO_2000366)
Genes: ERBB4, IL6, LEP

## activation of plasma proteins involved in acute inflammatory response
Any process activating plasma proteins by proteolysis as part of an acute inflammatory response. (Gene Ontology, GO_0002541)
Genes: F3

## cellular response to macrophage colony-stimulating factor stimulus
Any process that results in a change in state or activity of a cell (in terms of movement, secretion, enzyme production, gene expression, etc.) as a result of a macrophage colony-stimulating factor stimulus. (Gene Ontology, GO_0036006)
Genes: CCL2, CSF1R, DCSTAMP, FER, PDE1B, PDE2A

## immune response-inhibiting signal transduction
The cascade of processes by which a signal interacts with a receptor, causing a change in the level or activity of a second messenger or other downstream target, and ultimately leading to inhibition of an immune response. (Gene Ontology, GO_0002765)
Genes: HLA-G, IL20RB, KIR2DL1, LILRB1, LYN

## positive regulation of t-helper 17 type immune response
Any process that activates or increases the frequency, rate or extent of T-helper 17 type immune response. (Gene Ontology, GO_2000318)
Genes: IL12B, IL12RB1, IL23A, IL23R, NLRP10, PRKCQ

## negative regulation of intracellular transport of viral material
Any process that stops, prevents or reduces the frequency, rate or extent of intracellular transport of viral material. (Gene Ontology, GO_1901253)
Genes: BST2, TRIM15

## regulation of nucleotide-binding oligomerization domain containing signaling pathway
Any process that modulates the frequency, rate, or extent of a nucleotide-binding oligomerization domain containing (NOD) pathway. (Gene Ontology, GO_0070424)
Genes: BIRC2, BIRC3, PELI3, TLR4, TNFAIP3, XIAP

## positive regulation of antibacterial peptide biosynthetic process
Any process that activates or increases the frequency, rate, or extent of antibacterial peptide biosynthesis. (Gene Ontology, GO_0006963)
Genes: NOD2

## negative regulation of gtp cyclohydrolase i activity
Any process that stops or reduces the activity of the enzyme GTP cyclohydrolase I. (Gene Ontology, GO_0043105)
Genes: GCHFR

## modulation by host of symbiont catalytic activity
The process in which a host organism effects a change in the enzyme activity of its symbiont organism. (Gene Ontology, GO_0052422)
Genes: APCS, PTX3

## induction of host immune response by virus
The induction by a virus of an immune response in the host organism. (Gene Ontology, GO_0046730)
Genes: SLC25A6, TGFB1

## regulation of protein localization to ciliary membrane
Any process that modulates the frequency, rate or extent of protein localization to ciliary membrane. (Gene Ontology, GO_1903567)
Genes: LZTFL1

## negative regulation of t-helper 17 cell differentiation
Any process that stops, prevents or reduces the frequency, rate or extent of T-helper 17 cell differentiation. (Gene Ontology, GO_2000320)
Genes: FOXP3, IL4

## positive regulation of tau-protein kinase activity
Any process that activates or increases the frequency, rate or extent of tau-protein kinase activity. (Gene Ontology, GO_1902949)
Genes: CLU

## modulation of molecular function in other organism
The process in which an organism effects a change in the function of proteins in a second organism. (Gene Ontology, GO_0044359)
Genes: APCS, PTX3

## regulation of ligand-dependent nuclear receptor transcription coactivator activity
Any process that modulates the frequency, rate or extent of ligand-dependent nuclear receptor transcription coactivator activity. (Gene Ontology, GO_2000325)
Genes: CNOT6, CNOT9

## cell proliferation involved in outflow tract morphogenesis
The multiplication or reproduction of cells, resulting in the expansion of a cell population that contributes to the shaping of the outflow tract. (Gene Ontology, GO_0061325)
Genes: HAND2, PITX2

## positive regulation of histone h3-k27 acetylation
Any process that activates or increases the frequency, rate or extent of histone H3-K27 acetylation. (Gene Ontology, GO_1901676)
Genes: LIF

## nitric oxide production involved in inflammatory response
The synthesis or release of nitric oxide following a stimulus as part of an inflammatory response, resulting in an increase in its intracellular or extracellular levels. (Gene Ontology, GO_0002537)
Genes: SLC7A2, TLR4

## negative regulation of cell adhesion molecule production
Any process that decreases the rate, frequency or extent of cell adhesion molecule production. Cell adhesion molecule production is the appearance of a cell adhesion molecule as a result of its biosynthesis or a decrease in its catabolism. (Gene Ontology, GO_0060354)
Genes: APOA1


Collection: GO Biological Process Annotations
